Organism: Saccharomyces cerevisiae
Source: ChIP-Atlas target genes
Method: ChIP-seq peaks within 1 kb of the transcription start site, averaged over public experiments; at most 1,000 genes are listed

Genes ranked by mean peak score (343):
YOL166W-A, YNR077C, YPR202W, YHR218W, YHL049C, YFL064C, YBL111C, YCR108C, YFL068W, YER190C-B, YML133C, YER189W, YRF1-8, YRF1-5, YRF1-1, YLR462W, YEL075C, YRF1-7, YRF1-6, YRF1-3, YLR162W, YLR161W, YLR159W, YLR156W, RRT15,
MSS11, YHR219W, CPP1, MNN2, PRY2, SNF5, APM3, YFR057W, MCM1, IOC4, NAB2, GPG1, GID8, GAT2, SED1, YDL218W, YLR410W-B, YLR410W-A, YGR161W-B, YFL002W-A, YDR034C-D, YDR034C-C, YCL019W, YLL066W-B, NAT4,
MOT3, YBL112C, YBL113C, YFL067W, YOR192C-A, YDR261W-A, YDR210W-A, YOR192C-B, YGR161W-A, YFL002W-B, YER138W-A, YDR210W-B, YCL020W, YPR158C-C, YPR137C-A, YPL257W-B, YPL257W-A, YOL103W-B, YOL103W-A, YML040W, YML039W, YLR256W-A, YLR227W-A, YLR159C-A, YLR157C-C,
YLR157C-B, YLR157C-A, YLR156C-A, YLR154C-H, YJR027W, YJR026W, YGR038C-A, YGR027W-A, YER138C, YER137C-A, YDR365W-A, YDR261C-D, YDR261C-C, YAR010C, PTR3, CDC14, CCW12, AHP1, RIT1, RAS2, PHO23, WWM1, CDC4, AUA1, YLR154C-G,
TAR1, SMX3, SEC23, DPM1, MTL1, YMR262W, TPS3, RVS167, FBA1, SUE1, YMR317W, CTR1, YMR181C, RGM1, TIR4, YLR415C, YDR261W-B, VPS36, PUN1, PEX27, YER188C-A, MEP2, WSC4, TRF5, TOS6,
SNF1, YOR394C-A, PLB2, YPR158W-B, YPR158W-A, YOR142W-A, YMR051C, YML045W-A, YML045W, YGR161C-C, YER159C-A, YDR316W-B, YDR316W-A, YDR098C-A, YBR012W-A, HSP30, YPR137C-B, YNL054W-A, YLR227W-B, YJR028W, YGR038C-B, SPI1, RSC30, CPR2, YMR050C,
YER160C, FKS1, ZEO1, SHR5, MDY2, TAD2, KAR2, MIM2, ICT1, ERG27, TDH3, HSP150, TEF2, TEF1, YDR365W-B, IXR1, ESF1, MHF2, ENT1, YML083C, YML082W, STE18, YBR196C-B, YBR196C-A, PGI1,
RPA14, EPO1, ENT5, CPR1, YOR142W-B, YGR161C-D, NUD1, NDD1, TAE1, SHM1, RGD1, MIC12, SPT20, RPB8, RAS1, PSF3, PEX11, ISU2, ISU1, HER1, FIT1, CRC1, RIB3, ECM30, DIF1,
CDC19, CAR2, TOM71, DMA1, COX23, YIL108W, SEC24, RPL3, YJR029W, YIH1, YGR027W-B, TAH1, PWP2, DAN4, MHF1, ADH1, RPS29A, REH1, MRPL17, DIP5, FLO10, IML3, AIM3, TAF8, MDJ1,
GNA1, DAT1, CTK3, PDC1, PAN1, YSR3, YDL012C, PRP46, PRD1, NDJ1, MYO5, MRS4, MIC10, KRR1, GRX6, FYV5, ADF1, ACO2, ACO1, YBR012W-B, CCR4, YFR018C, IGD1, YDR098C-B, YCL042W,
PDI1, GLK1, YHR173C, PAU17, FRE5, FIT3, ENO2, ENO1, CTR2, STP4, YMR001C-A, PSP1, PHO2, PHD1, NSE4, NPL3, MIX17, MCA1, LIP5, CYM1, AIM34, SPT8, ERG3, PUP2, YPR158C-D,
YOR302W, SOP4, RPS22A, RPS14B, RAX1, FAA4, CPA1, PGK1, YNL284C-B, YNL284C-A, TDA8, SCW10, TLD1, RFX1, YER137C, TUB3, YDR476C, JIP4, TDH2, YHR213W, YHR212W-A, YGR130C, YAL037C-A, UBP10, TRM112,
SWT21, RPL9A, RPL7A, HNM1, FPK1, ECM3, VMA9, STP22, ILV6, RPS4A, RPL10, FMP25, BUD20, YHR214C-C, YHR214C-B, YNL190W, YNL054W-B, SPO19, SPG5, SGS1, RPL7B, RPL5, POR1, OXR1, NCA3,
LYP1, ALD6, YOX1, TSA1, VNX1, KRE1, YAL065C, YAL064W-B, TYS1, TFG1, RSP5, FLO5, YNL277W-A, YER039C-A, LGE1, LCL1, HVG1, GLN3

Factor: CTR9 (Ctr9p)
